short-rib thoracic dysplasia 6 with or without polydactyly
Homo sapiens, Alliance of Genome Resources disease annotations

An asphyxiating thoracic dystrophy that has material basis in homozygous mutation in the NEK1 gene on chromosome 4q33.

Identifier: DOID:0110092
Synonyms: Majewski syndrome; polydactyly with neonatal chondrodystrophy, type 2; polydactyly with neonatal chondrodystrophy, type II; short rib-polydactyly syndrome, type II; short rib-polydactyly syndrome, type IIA; SRPS2A
Parent terms: is a asphyxiating thoracic dystrophy; is a autosomal recessive disease
Evidence codes: IAGP association of genotype and phenotype

Associated genes (1):
- NEK1 (NIMA related kinase 1): implicated, IAGP
